Disease: spondylocarpotarsal synostosis syndrome
Species: Mus musculus
Database: Rat Genome Database disease ontology annotations
Description: A bone development disease that is characterized by postnatal progressive vertebral fusions frequently manifesting as block vertebrae, contributing to an undersized trunk and a disproportionate short stature, scoliosis, lordosis, carpal and tarsal synostosis, with club feet and a mild facial dysmorphism, and that has material basis in autosomal recessive inheritance of homozygous or compound heterozygous mutation in the filamin B (FLNB) gene on chromosome 3p14.3.
Identifier: DOID:0090116
Synonyms: congenital scoliosis with unilateral unsegmented bar; congenital synspondylism; SCT; SCT syndrome; spondylocarpotarsal syndrome; spondylocarpotarsal synostosis
Parent terms: is a autosomal recessive disease; is a scoliosis; is a synostosis; is a syndrome; is a Multiple Abnormalities
Evidence codes: IAGP association of genotype and phenotype; IMP mutant phenotype; ISO sequence orthology

Genes annotated directly (2):
- Flnb (filamin, beta): IAGP from MouseDO; IMP PMID:17635842; ISO from OMIM; 2 more
- Myh3 (myosin, heavy polypeptide 3, skeletal muscle, embryonic): ISO from ClinVar PMID:17576681
